Organism: Homo sapiens
Source: Harmonizome dataset HMDB Metabolites of Enzymes
Set type: metabolite
Association: protein-metabolite associations by manual literature curation
Measurement: association by literature curation

Genes (34):
APOA1, APOA4, APOA5, APOB, APOC3, APOE, CD36, CEL, CES1, CETP, CPT1A, CPT1B, CPT2, DGAT1, DGAT2, LIPA, LIPC, LIPE, LIPF, LIPG, LPL, MGLL, MOGAT1, MOGAT2, MOGAT3,
MTTP, P4HB, PLB1, PNLIP, PNLIPRP1, PNLIPRP2, PNPLA3, PNPLA4, SLC27A1

Gene set: TG(18:3(6Z,9Z,12Z)/18:3(6Z,9Z,12Z)/18:4(6Z,9Z,12Z,15Z))
Link: http://www.hmdb.ca/metabolites/HMDB53077
